# AT2G28920 binding targets

Organism: Arabidopsis thaliana
Source: Plant Cistrome DAP-seq (O'Malley et al. 2016)
Assay: DAP-seq on native, methylated leaf genomic DNA
Peaks: 1869
Target rule: peak summit from 1,000 bp upstream to 200 bp downstream of the gene start

Genes with a peak near their start (652):
AT3G19010, CYP707A1, BGLU34, AT5G60760, AT3G55020, AT5G48270, AT5G46010, IDD5, AT3G60060, AT2G38390, AT3G50123, HVA22E, CYP722A1, AT4G28775, UNE11, AT1G07135, TADA, SPL3, AT3G27210, LCR72, TS1, AT4G32800, AT1G20070, ATHAL3B, AT4G22592,
AT2G41820, AT5G42500, AT3G16560, VATG3, AT2G24600, AT5G46060, AT2G42835, AT2G27780, MYBL2, PHT1;2, AT2G28720, AT4G28770, AT1G69572, CYP81D5, AT5G41320, scpl29, AT3G13610, AT5G25280, AT1G75710, RHD4, CHR34, AT1G11925, GrxC5, AK-HSDH II, AT4G11000,
AT2G25185, COR15B, SKS1, AT2G33830, MAG2, AT1G26450, AT3G56140, PEL1, AT5G39580, AT3G45242, DIN10, TPPG, LHCB4.3, ELF4, AT5G25400, PER4, AT5G15980, AT1G02330, AT5G15190, AT1G11990, AT3G50900, AT2G16365, AT3G30345, SPX1, AT3G43240,
AT4G28930, AT1G13390, AT5G44260, AT2G21560, AT1G31530, AT1G22767, AT2G08986, IAA5, AT4G31480, AT1G32860, IDH1, AT1G73390, CSLG3, AT2G11522, MET1, MTO2, AT4G18422, AT1G31319, AIF1, AT4G34170, CKX2, SVR7, AT5G46013, AT5G23950, BG5,
PGM, AT1G45244, AT3G59350, AT5G26250, PDF2.1, AT1G62070, AT1G06100, AT1G12080, AT5G62360, SAMC1, AT1G19160, AT4G14103, AT4G03565, AT2G12900, ANAC026, AT1G11660, AT3G11590, AT3G07200, RD19, AT3G57440, MTM2, AT1G71000, AT1G45229, AT5G18540, AT5G49860,
DREB2A, AT5G44565, CID3, AT1G62240, RTFL21, AT5G42203, SHI, AT4G12290, AT3G56880, AT4G03410, CYP96A10, AT3G58690, ERS2, AT1G73940, AT3G47010, AT3G11500, AT5G10080, AT3G55580, AT1G14940, AT5G39240, AT4G20362, OTP84, AT1G35617, AT4G11770, AT5G22780,
AT1G21680, AT5G61590, AT1G25240, AT1G76590, AT1G74490, AT3G16180, AT1G52140, AT1G53420, AT5G55856, AT4G36770, AT5G14730, SEC61 BETA, AT3G50840, AT5G42825, OZF2, CYP71B38, AT2G33510, INT2, AT1G62310, SULTR2;1, LEA3, AT1G05291, PORB, AT5G44562, MEE49,
RSH3, LHB1B2, AT1G31990, AT3G22150, AT4G13100, RTFL2, AT2G12646, AT3G28715, DOF4.7, AT1G19900, AT3G49560, AT5G66580, HSFA8, MEE51, AT5G46600, AT1G35510, AT1G31270, AGL53, PYL13, AT2G43445, AT4G17998, AT2G34890, AGL6, NAC046, AT2G04860,
AT3G28640, BAM4, PDC2, AT2G22370, AT3G63006, AT2G04100, AT3G43710, AT4G32190, RPS2, AT4G18501, MOR1, GLL22, AT5G50360, CHL, AT3G47020, AT5G12270, AT1G57710, MES9, AT4G05230, GRIK1, AT1G48540, AT1G49460, AT4G20200, AT5G44585, COR413-PM1,
TOC1, AT4G35510, AT2G01023, NAP12, SAE2, BG3, AT1G66460, AT5G46040, MEKK3, AT4G18310, ETR1, AT1G75640, AT1G16840, EMB2786, AT1G21475, AT2G47870, AT3G22230, P5CS1, AT1G49220, RABC2b, HAT22, PP2-A12, AT1G30350, AT3G46390, BRL3,
SOL1, AT1G51930, AT4G24780, AT2G16490, AT2G34030, AT2G40130, RIP1, CNX2, AT2G33280, SLAH4, AT5G23035, AT2G36410, RbcX1, AT2G41415, AT1G44094, AT1G70944, AT1G61390, BETA-TIP, GATA9, GPX6, AT3G18580, AT5G56890, AT5G41690, WRKY68, AT4G24070,
AT1G11620, AT5G50361, PrfB3, AT2G31005, scpl48, AT1G33940, HSFA6B, ASY1, AT1G01471, CYP72A14, AT2G15860, IPT4, AT3G27880, AT3G50764, MIR169j, FTRA1, RAP2.2, AT5G25360, AT1G70200, AT5G03640, AT3G62350, XYL4, AT5G22150, IMS2, AT2G27950,
TUB4, AT5G44830, AT2G26610, BET9, OFP9, AT2G01330, AT5G53045, AT3G24615, STP14, AT5G49380, AT5G17340, AT4G22870, NF-YC7, AT5G45120, AT3G55573, AT3G05440, AT1G80450, AT2G23910, AT1G17330, AT1G31040, AT4G16960, AT1G47610, AT5G09620, SAG20, AT5G39330,
LHCB2.3, AT1G48530, AT4G12140, AT4G14780, AT1G28060, AT4G40065, DOF4.3, NCED4, TPS03, SAG29, JMJD5, AT3G30456, AT3G50120, AT5G66675, BPS1, ALD1, DND1, WCRKC1, AT1G80510, AT5G12960, AT3G04440, AT2G40745, LETM1, HB2, LCR69,
AT5G59950, CPK4, AT5G17460, AT2G32280, AT5G44590, 4CL8, AT1G12660, AT4G16563, AT5G48900, AT3G46630, MYB64, AT3G44610, ELF5, SSP5, AT5G39581, AT3G61571, AT1G53110, ASG1, AT4G31270, FTRA2, AT3G14320, AT4G26810, AATP1, ENODL5, AT5G63940,
BBX8, CYP94D2, AT5G54970, AT1G49560, PP2-B2, ATC, IQD28, ML4, AT1G42960, AT1G45163, HCC1, FYD, AT1G55950, AT2G45020, AGP7, AT4G27652, AT4G11970, UNE4, AT2G18220, AT3G26910, AT3G27680, AT1G04320, ZCF125, AT5G47330, AT4G26670,
AT3G20870, COR27, AT5G49120, SNC4, AT1G11210, AT5G62865, AT2G17442, PP2-B1, AT3G06000, AT1G33320, AT2G12475, EXL5, FKF1, AT1G07040, AT4G24644, ENODL18, AT1G19170, AT3G57120, MIR416, AT1G13930, CYCD4;1, AT2G21130, BCAT3, MAF4, AT4G34920,
TDR1, AT2G31010, AT2G22030, AT1G21810, ASAT1, AT4G18000, AT1G53039, AT3G54750, AT1G68500, ACD32.1, AT3G24510, BGL2, AT2G32520, AT3G15440, SBE2.1, AT4G38820, AT5G49334, CPNIFS, Lhca5, AT2G17880, AT1G65483, PRR9, APS4, AT1G70640, LHT2,
AT1G30280, AT1G20030, RAC2, sks18, EIF3B-2, AT1G75650, NADK1, AT3G58540, CRK26, AT3G18840, NRT2:1, AT4G01240, MIR169i, AT2G30985, AT5G04347, AT5G61620, AT4G00590, AT3G46400, NRPD2B, AT2G40081, AT1G54217, WRKY42, AT3G62499, AT2G34700, AT3G14030,
CF9, FT, AT2G22955, COL9, PCL1, AT5G52390, APP1, AT3G10035, AT1G15590, MLP329, AT5G41630, AT5G12300, AT1G68700, AT1G69818, GI, AT1G28140, AT3G43670, AT4G30670, AT3G60380, ACI1, AT5G18525, AT5G15780, ABCD1, AT1G45242, EHB1,
AT2G30660, AT1G06470, AT5G42223, ASG8, AT2G41840, UGT78D3, DHS, IDD12, RSL1, AT1G65481, AT2G15260, TZP, LCR7, AT1G67390, AT3G11505, COBL10, PYL12, AT1G76210, PTAC17, AT2G12935, AT1G53100, ABCG2, AT4G22235, AT1G80850, AT3G58080,
AT4G05071, SKdZeta, AT2G37220, AT5G58830, TOM2A, LCR36, AT5G11870, AT5G59100, AT3G60050, CCR1, AT4G31470, WNK9, AT2G36695, MIR414, LOH2, AT1G17310, AT3G07830, AT4G31290, AT3G51400, AT5G39120, AT1G68820, AT2G19146, AT3G59940, AT1G21695, AT4G40070,
AT4G05070, ADS2, AT3G25290, AT5G04020, BNQ2, EMB2016, AT3G09510, LCR75, CBF1, UGT80B1, AT4G14270, SLD1, SWEET14, RD22, AT5G44450, AT3G23910, PANK2, HVA22A, UMAMIT43-psi, AT4G17650, CYP81F3, AUF2, AT3G42970, TPR12, MYB118,
AT1G28590, AT4G13790, AT5G63190, MEE14, GSTF9, DWF1, ATPK7, PDIL5-2, SP1L5, DFL2, AT3G15450, UBC8, CML43, AGP22, AT4G30030, AT4G28920, LEA14, AT4G20830, AT5G10070, AT1G77220, AT4G31620, MIR319c, AT2G06090, AT5G65305, MUS81,
LAC12, AT3G50040, BBX13, REV, AT4G18850, GA20OX5, AT2G41670, AT3G28321, AT5G44345, AT1G53460, AT3G58300, AT2G27500, BBX29, AT3G59340, AT1G28190, AT1G26610, ZIP10, AT3G10030, FEI2, DEG4, CDC6, FLS2, MYB84, ABCC15, AT5G50450,
XRN3, AT5G22140, MYB3R2, AT4G14260, AT1G12663, AT5G17500, CRF3, AT5G22270, LHB1B1, AT5G27970, HIPP21, AT1G75800, AT1G13670, GRP7, RL6, AT3G03272, ETR2, AT3G20590, GRP3S, AT1G68568, AT1G56300, AT3G49550, AT1G29090, AT5G14370, RCI3,
CHUP1, CRR7

Family: ND
Product: RING/U-box superfamily protein
GEO sample: GSM1925611
